Organism: Mus musculus
Source: Gene Ontology annotations
Aspect: biological process
Evidence codes: ISO sequence orthology

Genes annotated directly (1):
- Xbp1 (X-box binding protein 1): involved in, ISO

GO term: serotonin secretion, neurotransmission
The regulated release of serotonin by a cell, in which released serotonin acts as a neurotransmitter.
Identifier: GO:0060096
Parent terms: is a serotonin secretion; is a neurotransmitter secretion
